# abnormal CD4-positive, alpha-beta T cell number

Organism: Mus musculus
Source: Mouse Genome Informatics, Mammalian Phenotype annotations of single-gene genotypes
Further genes annotated only to more specific terms: 372

anomaly in the number of the subset of T lymphocytes that carry the CD4 marker, recognize intravesicular peptides bound to MHC class-II molecules, and turn on antibody production

Genes whose perturbation gives this phenotype (9):
- Nlrp3 (NLR family, pyrin domain containing 3): Nlrp3<tm1Wstr>/Nlrp3<+> PMID:19501001
- Diaph1 (diaphanous related formin 1): Diaph1<M1Btlr>/Diaph1<M1Btlr>; Diaph1<M1Btlr>/Diaph1<+>
- Bcl2l11 (BCL2 like 11): Bcl2l11<tm1.1Ast>/Bcl2l11<tm1.1Ast> PMID:18287039
- Cxcr4 (C-X-C motif chemokine receptor 4): Cxcr4<tm1.1Bala>/Cxcr4<+> PMID:22438253
- Ebi3 (Epstein-Barr virus induced gene 3): Ebi3<Gt716Lex>/Ebi3<Gt716Lex> PMID:23102608
- Entpd7 (ectonucleoside triphosphate diphosphohydrolase 7): Entpd7<tm1Ktak>/Entpd7<tm1Ktak> PMID:23241884
- Nup210 (nucleoporin 210): Nup210<tm1.1Mdan>/Nup210<tm1.1Mdan> PMID:29736031
- Ackr4 (atypical chemokine receptor 4): Ackr4<tm1.1Rjbn>/Ackr4<tm1.1Rjbn> PMID:20562329
- Apoe (apolipoprotein E): Apoe<tm1Unc>/Apoe<tm1Unc> PMID:11045969

Identifier: MP:0008073
Synonyms: abnormal CD4+ T cell number; abnormal CD4-positive T cell number
Parent terms: is a abnormal CD4-positive, alpha beta T cell morphology; is a abnormal alpha-beta T cell number
Child terms with annotated genes: increased CD4-positive, alpha-beta T cell number (228); decreased CD4-positive, alpha-beta T cell number (224); abnormal T-helper 1 cell number (22); abnormal T-helper 2 cell number (19); abnormal T follicular helper cell number (11); abnormal T-helper 17 cell number (21); abnormal CD4-positive, alpha-beta memory T cell number (73); abnormal CD4-positive, CD25-positive, alpha-beta regulatory T cell number (47); abnormal KLRG1+ CD4 alpha-beta T cell number (4)
